Set: paediatric
Species: Homo sapiens
Database: Harmonizome dataset GeneRIF Biological Term Annotations
Set type: biological term
Association: gene-biological term associations from literature-supported statements describing functions of genes
Measurement: association by literature curation

Genes (53):
ABCB11 ABCB4 ABCC1 ALK APOA1 APOB ATG16L1 CALCA CALCR CBL CCL2 CCL4 CD22 CHST4 COL3A1 CPB2 CXCL8 CXCR3 DNMT3A F2 F5 FGFR1 GATA2 GCKR GSTM1
H3-3A ICAM1 IL22 IL23R KDR KIT MAPK1 MIR21 MIR335 MIRLET7A1 NOTCH1 NQO1 PGM1 PRKCZ RNASE3 S100A8 S100A9 SERPINE1 SLC26A4 SPRED1 TERT TFE3 TGFB1 TGFB2 TGFB3
TPO TSHR VDR
